t-cell leukemia
Homo sapiens, Harmonizome dataset DISEASES Text-mining Gene-Disease Association Evidence Scores

Set type: disease
Association: gene-disease associations from automated text-mining of biomedical literature
Measurement: association by text-mining

Genes (415):
HBZ, TCL1A, IL2RA, CD4, CNTN2, IL2, TXN, ATL2, CD7, SERPINH1, LMO2, TCL1B, PTHLH, JUND, CENPV, CREB1, CD5, TCTA, PLVAP, NOTCH1, TRAC, LCK, TAL1, TCL6, NFKBIA,
TP53, NSG2, LORICRIN, REL, CCR5, CD2, ERVW-1, FOXP3, TLX1, CCND2, AKT1, CREBBP, BCL2L1, GZMM, OAT, TARS1, TLX3, KCNG1, JUN, ADA, BCL3, NCAM1, IRF4, ZNF282, CDKN2A,
XIAP, BIRC5, JUNB, MYB, LYL1, CD52, FOS, TFRC, JAK3, CASP3, HLA-A, TNFRSF8, RELA, BCL11B, PSME3IP1, CDK6, CCL22, DNTT, CSF2, LMO1, NOG, ALK, CADM1, BIRC3, XPO1,
CD86, FASLG, ICAM1, USP10, CCL3, B3GAT1, TNF, PNP, ADAM21, MTAP, TRIO, PACSIN3, LMO3, CDK4, IL1A, CD3D, HDAC1, CCND3, TMEM132D, FUT7, REXO2, SH2D1A, CDKN1A, NDUFB1, ATN1,
PLCG1, IL2RB, TNFSF10, CD19, SPOCK3, MYADM, CCL3L1, HLA-C, CD38, PTH, USP20, FCSK, BIRC2, GTF2B, BAX, TGFB1, NABP1, B2M, GNPDA1, BTK, CD33, STAT3, IDH2, IL15, CXCR3,
IFNA1, FUT4, CD34, NOTCH4, ANK1, PARP1, MVP, PTPRC, RASA2, USP44, CCR7, IL4, ATM, PLEK, ANXA5, CASP8, CD80, CD8B, IDH1, NOTCH3, GPR62, FOXN2, RAG2, IL2RG, LTA,
LMO4, KAT2B, NFKBIB, AMT, LILRA4, TSC22D1, MIR130B, TAL2, INPP5D, ELF1, RPS25, CCL27, REXO4, GZMB, PDCD11, CCND1, LIMD2, PANX3, CD69, IL1B, STAT1, ZNF10, CCL17, ETS1, CD44,
TARP, CMC4, MED10, CCNB1, CCR6, SELL, LYAR, GATA1, PDLIM7, IL6, CD151, RPL8, MUM1, NOMO1, LTV1, TIA1, MTCP1, CDK2, NFAT5, FSHB, MNX1, BSN, PRDX5, CDC23, SYK,
CKAP2, NFKB2, FYN, CCDC88C, MIR31, CHL1, B4GALNT1, IL5, MTA1, RELB, CREM, RASGRP4, LYN, IL9R, MYC, MAPK1, RAB5B, ELF2, SEZ6L2, RBPJ, HDAC9, FBXW7, ZEB1, IL3, ST8SIA6,
BCL2, IL15RA, STRBP, VAC14, NUBPL, TADA1, HOXA6, TERT, MIR223, MSH3, TNFSF11, RAG1, TXNIP, HIPK3, FADD, ID2, CLEC3A, FOSL1, CHPF, SLC6A7, CLEC2B, HOXB7, MTOR, ROR1, PPP1R15A,
ITGB7, PPM1D, POFUT1, CD58, RYBP, SRF, TAX1BP1, KIR2DS4, BCAS3, PPP1CB, HPRT1, PRKDC, AKAP17A, ZNF350, CLEC10A, CDKN2D, PTEN, NBPF10, TOP1, ACP1, SRC, PPP1CC, LEF1, CRADD, IGHV3-30,
SELE, MAFB, IKBKB, LMLN, NAV3, TNFRSF18, LFNG, APOBEC3G, JAK2, ITGAL, PTPN12, UTF1, ASXL2, HOXD9, RANBP1, MDM2, CD22, PTPRD, DHFR, CLEC4C, SOX4, HRAS, HOXD4, PATJ, RNASET2,
TSPAN7, HNRNPH1, DYNLT1, BCR, HLA-B, LECT2, ENDOG, HOXA9, IL9, NFYB, TCF3, CD68, MYL9, GATA3, E2F4, MMP11, ST8SIA1, CAV1, PANX2, NFKBIE, BBC3, PTPN11, MYL12B, MYLIP, TSPAN1,
CCR8, ACP3, CD40LG, CD79A, HSPA9, ABCB1, IL7, JARID2, AKTIP, UPF1, PPP1CA, CCL21, AICDA, NUDT1, CAT, DLL4, ITGAM, TNFRSF11B, FAF1, CD40, ZFP36, IL17RB, NT5E, MADCAM1, AKT2,
H3-7, HOXB8, H3-3A, H3-3B, CASP9, NELFCD, STAT6, STAC, CD96, ARID4A, STK25, NFIB, CELA2A, MYL12A, ACP2, CSPG4, DFFB, HSD17B1, FGR, SLC35B2, LMNB1, TRAF3, LIG4, AXIN1, FIP1L1,
CASP7, HLA-DRB1, CD99, RRM1, LDB3, TPH1, TFAP2C, NKX3-1, LDHA, KMT2A, CNTN3, CD27, PIN1, SMAD3, ICOS, HSP90AA1, PTH1R, PTTG1, MKNK1, TNFSF4, POLR2A, TNFRSF9, ITGA4, EIF2AK2, FXYD5,
PDGFRA, SOCS1, DAP, NFYA, TIGAR, RGS1, JAK1, PTMS, ATP6AP1, CDC27, UBE2N, TPR, PDE3B, NPRL3, HDAC7
